# cytokine receptor binding

Organism: Homo sapiens
Source: Gene Ontology annotations
Aspect: molecular function
Evidence codes: IBA biological aspect of ancestor; IDA direct assay; IEA electronic annotation; IPI physical interaction; TAS traceable author statement

Binding to a cytokine receptor.

Genes annotated directly (10):
- IL12B (interleukin 12B): contributes to, IEA
- IFNW1 (interferon omega 1): enables, TAS PMID:1647209; IEA
- IL21 (interleukin 21): enables, TAS PMID:15546387; IEA
- DDT (D-dopachrome tautomerase): enables, IDA PMID:21817065
- IFNA5 (interferon alpha 5): enables, TAS PMID:6163083; IEA
- IFNA14 (interferon alpha 14): enables, TAS PMID:6163083; IEA
- IFNA8 (interferon alpha 8): enables, TAS PMID:6163083; IEA
- IFNA21 (interferon alpha 21): enables, TAS PMID:6163083; IEA
- MIF (macrophage migration inhibitory factor): enables, IPI with CD74 PMID:17045821; IDA PMID:21817065
- IFNB1 (interferon beta 1): enables, IDA PMID:10556041; IPI with IFNAR1 PMID:7813427; IPI with IFNAR2 PMID:8798579; IPI with IFNAR2 PMID:8969169; 1 more

Genes annotated directly: enables, IEA (18):
MYD88, IL7, IL4, IFNA10, IFNA4, IFNK, IFNA13, IL9, IFNE, IFNA16, IFNA7, IL15, IFNA6, IFNA1, IL17F, IFNA17, IFNA2, IL13

Genes annotated directly: enables, IBA (5):
- CISH (cytokine inducible SH2 containing protein)
- SOCS1 (suppressor of cytokine signaling 1)
- SOCS2 (suppressor of cytokine signaling 2)
- SOCS3 (suppressor of cytokine signaling 3)
- IL31 (interleukin 31)

Further genes annotated to more specific terms (242):
ADAM17, ADAM8, AMH, BABAM2, BAMBI, BEX3, BID, C3, C5, CADM4, CASP3, CASP8, CASP8AP2, CCDC88A, CCL1, CCL11, CCL13, CCL14, CCL15, CCL16, CCL17, CCL18, CCL19, CCL2, CCL20,
CCL21, CCL22, CCL23, CCL24, CCL25, CCL26, CCL27, CCL28, CCL3, CCL3L1, CCL4, CCL4L1, CCL5, CCL7, CCL8, CCR2, CCRL2, CD300LF, CD40LG, CD70, CDH5, CFLAR, CKLF, CLCF1, CMTM1,
CNIH4, CNTF, CREB3, CRLF1, CSF1, CSF2, CSF3, CSH1, CSH2, CSHL1, CTF1, CX3CL1, CX3CR1, CXCL1, CXCL10, CXCL11, CXCL12, CXCL13, CXCL14, CXCL16, CXCL17, CXCL2, CXCL3, CXCL5, CXCL6,
CXCL8, CXCL9, DAB2IP, DEFB1, DEFB103A, DEFB106A, DEFB109B, DEFB110, DEFB114, DEFB130A, DEFB130B, DEFB133, DEFB4A, DNAJA3, EBI3, ECM1, EDA, EFNA5, ENG, EPO, ERAP1, FADD, FASLG, FEM1B, FERMT2,
FKBP1A, FRS2, GATA3, GH1, GH2, GPR15LG, GRB2, GREM1, IFNG, IFNL1, IL10, IL11, IL12A, IL12RB1, IL18, IL1A, IL1B, IL1RN, IL2, IL20, IL22, IL23A, IL23R, IL25, IL27,
IL3, IL33, IL34, IL36A, IL36B, IL36G, IL36RN, IL37, IL38, IL5, IL6, IL6R, IL6ST, INHBC, IRAK4, ITCH, ITGA5, ITGB3, JAK1, JAK2, JAK3, KITLG, LEFTY1, LEFTY2, LIF,
LIFR, LRG1, LTA, LTB, MADD, MAP3K7, MSMP, NARS1, NES, NOL3, NTF3, NTRK1, OSM, OSMR, PDCL3, PF4, PF4V1, PGF, PIBF1, PIDD1, PIK3R1, PLCG1, PPBP, PRL, PXDN,
PYCARD, RASL11B, RHEX, RIPK1, RNF41, S100A14, SDCBP, SH2B3, SHC1, SIVA1, SMAD2, SMAD3, SMAD6, SMAD7, SMURF1, SNX6, SPRED1, SPRED2, STAP1, STAT1, STAT3, SYK, TFF2, TGFB1, TGFB2,
TGFB3, TGFBR1, TGFBR2, TGFBR3, TGFBR3L, TGFBRAP1, TIMM50, TLR5, TLR9, TMBIM1, TNF, TNFSF10, TNFSF11, TNFSF12, TNFSF13, TNFSF13B, TNFSF14, TNFSF15, TNFSF18, TNFSF4, TNFSF8, TNFSF9, TOLLIP, TRAF1, TRAF2,
TRAF3, TRAF4, TRAF5, TRAF6, TRAP1, TRIM37, TRIP6, TSLP, TYK2, USP15, VEGFA, VEGFB, VEGFC, VEGFD, XCL1, XCL2, YARS1

Identifier: GO:0005126
Synonyms: hematopoietin/interferon-class (D200-domain) cytokine receptor binding
Parent terms: is a signaling receptor binding
Child terms with annotated genes: interleukin-33 receptor binding (1); ciliary neurotrophic factor receptor binding (6); erythropoietin receptor binding (3); granulocyte macrophage colony-stimulating factor receptor binding (1); granulocyte colony-stimulating factor receptor binding (1); growth hormone receptor binding (10); type I interferon receptor binding (15); type II interferon receptor binding (2); interleukin-2 receptor binding (5); interleukin-3 receptor binding (2); interleukin-4 receptor binding (3); interleukin-5 receptor binding (2); interleukin-6 receptor binding (7); interleukin-7 receptor binding (2); interleukin-9 receptor binding (1); interleukin-10 receptor binding (1); interleukin-11 receptor binding (1); interleukin-12 receptor binding (5); interleukin-13 receptor binding (1); leukemia inhibitory factor receptor binding (2); oncostatin-M receptor binding (1); prolactin receptor binding (2); interleukin-1 receptor binding (16); interleukin-1 receptor antagonist activity (3); macrophage colony-stimulating factor receptor binding (3); transforming growth factor beta receptor binding (26); neurotrophin receptor binding (9); vascular endothelial growth factor receptor binding (13); stem cell factor receptor binding (4); interleukin-15 receptor binding (1); interleukin-17E receptor binding (1); interleukin-28 receptor binding (1); tumor necrosis factor receptor superfamily binding (45); chemokine receptor binding (75); interleukin-18 receptor binding (1); interleukin-20 receptor binding (1); interleukin-22 receptor binding (2); interleukin-23 receptor binding (2); interleukin-27 receptor binding (2)
